Organism: Mus musculus
Source: miEAA, GO Annotations indirect mature

microRNAs (7):
- mmu-miR-124-5p
- mmu-miR-34a-3p
- mmu-miR-1929-5p
- mmu-miR-1958
- mmu-miR-34a-5p
- mmu-miR-26a-5p
- mmu-miR-133a-5p

microRNA set: Notch signaling pathway involved in arterial endothelial cell fate commitment (GO:0060853)
